# GOBP_OTIC_VESICLE_DEVELOPMENT

Organism: Homo sapiens
Source: MSigDB 2026.2.Hs, GO biological process

otic vesicle development

Members (8):
- CEP290 (centrosomal protein 290)
- COL2A1 (collagen type II alpha 1 chain)
- FGFR2 (fibroblast growth factor receptor 2)
- PAX8 (paired box 8)
- PROX1 (prospero homeobox 1)
- SOX9 (SRY-box transcription factor 9)
- STOX1 (storkhead box 1)
- TCAP (titin-cap)

Exact source: GO:0071599
